Organism: Candida albicans SC5314
Source: Gene Ontology annotations
Aspect: biological process
Evidence codes: IBA biological aspect of ancestor; IEA electronic annotation

Genes annotated directly (2):
- CAALFM_CR03110WA (glutamate--tRNA ligase): acts upstream of or within, IEA | involved in, IBA
- GUS1 (glutamate--tRNA ligase): involved in, IBA

GO term: glutamyl-tRNA aminoacylation
The process of coupling glutamate to glutamyl-tRNA, catalyzed by glutamyl-tRNA synthetase. The glutamyl-tRNA synthetase is a class-I synthetase. The activated amino acid is transferred to the 2'-OH group of a glutamic acid-accetping tRNA. The 2'-O-aminoacyl-tRNA will ultimately migrate to the 3' position via transesterification.
Identifier: GO:0006424
Parent terms: is a tRNA aminoacylation for protein translation
